Phenotype: A1-7 dorsal transverse muscle 1
Species: Drosophila melanogaster
Database: FlyBase phenotype annotations (phenotypic class, or the anatomical structure affected)
Description: The only dorsal transverse muscle of embryonic/larval abdominal segments 1-7. It is an external muscle (Landgraf et al., 2003; Zarin and Labrador, 2019).
Identifier: FBbt:00058451
Synonyms: A1-7 DT1; A1-7 pet5; A1-7 pleural external transverse 5
Parent terms: is a dorsal transverse muscle; is a A1-7 transverse muscle; is a larval external muscle; is a SN innervated muscle of A1-7
Child terms with annotated genes: muscle cell of A1-7 dorsal transverse muscle 1 (6); abdominal 1 dorsal transverse muscle 1 (2); abdominal 2 dorsal transverse muscle 1 (3); abdominal 3 dorsal transverse muscle 1 (2); abdominal 4 dorsal transverse muscle 1 (2); abdominal 5 dorsal transverse muscle 1 (2); abdominal 6 dorsal transverse muscle 1 (2); abdominal 7 dorsal transverse muscle 1 (2)

Genes whose perturbation gives this phenotype (1):
- form3 (formin 3): form3<F958> (larval stage) PMID:40084430

Further genes annotated to more specific terms (6):
slou, cdm, insc, Ubx, Poxm, tin
